Hereditary Eye Diseases
Homo sapiens, Rat Genome Database disease ontology annotations

Transmission of gene defects or chromosomal aberrations/abnormalities which are expressed in extreme variation in the structure or function of the eye. These may be evident at birth, but may be manifested later with progression of the disorder.

Identifier: DOID:9002525
Synonyms: Hereditary Eye Disease
Parent terms: is a eye disease; is a genetic disease
Child terms with annotated genes: bradyopsia (2); Weill-Marchesani syndrome (7); exudative vitreoretinopathy (12); Walker-Warburg syndrome (22); cone-rod dystrophy (125); primary congenital glaucoma (8); vitelliform macular dystrophy (6); bestrophinopathy (2); Bothnia retinal dystrophy (1); megalocornea (10); ataxia-oculomotor apraxia 3 (1); basal laminar drusen (1); renal hypomagnesemia 5 with ocular involvement (2); congenital fibrosis of the extraocular muscles 1 (1); congenital fibrosis of the extraocular muscles 2 (1); congenital fibrosis of the extraocular muscles 3A (2); congenital fibrosis of the extraocular muscles 5 (1); Graves ophthalmopathy (22); ataxia-oculomotor apraxia 4 (1); enhanced S-cone syndrome (3); achromatopsia 4 (1); cataract 22 multiple types (1); cataract 17 multiple types (1); Joubert syndrome 8 (1); pigmented paravenous chorioretinal atrophy (1); familial benign fleck retina (1); retinitis pigmentosa (275); aniridia (8); Duane retraction syndrome (15); gyrate atrophy (3); Leber congenital amaurosis (80); corneal dystrophy (42); Aicardi syndrome (1); hereditary night blindness (26); hereditary retinal dystrophy (2); Glaucoma 1, Open Angle, P (1); X-Linked Macular Dystrophy (1); Albinism (78); Foveal Hypoplasia (16); Congenital Mydriasis (3); Cornea Plana 2 (1); High Hyperopia (6); Vitreoretinopathy with Phalangeal Epiphyseal Dysplasia (1); Alacrima (7); Persistent Hyperplastic Primary Vitreous, Autosomal Recessive (2); Spondyloocular Syndrome, Autosomal Recessive (1); Microcephaly and Chorioretinopathy (4); Hereditary Optic Atrophies (65); Radial Drusen, Autosomal Dominant (2); Retinal Dysplasia (4); Stickler Syndrome, Type I, Nonsyndromic Ocular (1); Congenital Alacrima (1); Rhegmatogenous Retinal Detachment, Autosomal Dominant (1); Achromatopsia 5 (1); PORETTI-BOLTSHAUSER SYNDROME (1); Retinal Dystrophy, Early Onset Severe (7); Cavitary Optic Disc Anomalies (1); Choroideremia (3)
Further genes annotated only to more specific terms: 627
Evidence codes: EXP inferred from experiment; IAGP association of genotype and phenotype; IMP mutant phenotype

Genes annotated directly (12):
- RGS9 (regulator of G protein signaling 9): IAGP PMID:14702087
- LRAT (lecithin retinol acyltransferase): EXP from CTD PMID:16968212
- TIMP3 (TIMP metallopeptidase inhibitor 3): susceptibility, IAGP PMID:9400791
- COL18A1 (collagen type XVIII alpha 1 chain): susceptibility, IAGP PMID:12415512
- RPE65 (retinoid isomerohydrolase RPE65): EXP from CTD PMID:16968212
- LRP2 (LDL receptor related protein 2): EXP from CTD PMID:17632512
- CTNS (cystinosin, lysosomal cystine transporter): treatment, IMP PMID:26540660
- RLBP1 (retinaldehyde binding protein 1): EXP from CTD PMID:16968212
- INPP5E (inositol polyphosphate-5-phosphatase E): EXP from CTD PMID:19668215
- NDP (norrin cystine knot growth factor NDP): IAGP PMID:1303235
- CIMIP3 (ciliary microtubule inner protein 3): IAGP PMID:9425234
- PLK4 (polo like kinase 4): EXP from CTD PMID:25344692
